Organism: Drosophila melanogaster
Source: Gene Ontology annotations
Aspect: molecular function
Evidence codes: IBA biological aspect of ancestor; IDA direct assay; IEA electronic annotation; IMP mutant phenotype; IPI physical interaction; NAS non-traceable author statement

Genes annotated directly (17):
- Alh (Alhambra): enables, IEA
- Arp6 (Actin-related protein 6): enables, IBA
- BigH1 (Histone H1 variant BigH1): enables, IDA PMID:24055651
- Caf1-55 (Chromatin assembly factor 1, p55 subunit): contributes to, IDA PMID:15776017
- CG31917 (uncharacterized protein): enables, IBA
- dre4 (dre4): enables, IDA PMID:12815073; IBA
- Drep4 (DNA fragmentation factor-related protein 4): enables, IPI with FB:FBgn0001195, FB:FBgn0001196, FB:FBgn0001198 PMID:35236824
- esc (extra sexcombs): contributes to, IDA PMID:15776017; IBA
- escl (escl): contributes to, IBA
- Hira (hira): contributes to, IBA
- Iswi (Imitation SWI): enables, IEA
- Ndf (Nucleosome-destabilizing factor): enables, IDA PMID:29759984; IBA
- osa (osa): contributes to, IBA
- Spt6 (Spt6): enables, IBA
- Ssrp (Structure specific recognition protein): enables, IDA PMID:12815073; IBA
- Su(z)12 (Su(z)12): contributes to, IDA PMID:15776017
- zld (zelda): enables, IMP PMID:30797686

Complexes and other annotated entities (1):
- RSF complex: enables, NAS PMID:18454204

Further genes annotated to more specific terms (46):
His1:CG31617 His1:CG33801 His1:CG33804 His1:CG33807 His1:CG33810 His1:CG33813 His1:CG33816 His1:CG33819 His1:CG33822 His1:CG33825 His1:CG33828 His1:CG33831 His1:CG33834 His1:CG33837 His1:CG33840 His1:CG33843 His1:CG33846 His1:CG33849 His1:CG33852 His1:CG33855 His1:CG33858 His1:CG33861 His1:CG33864 His3:CG31613 His3:CG33803
His3:CG33806 His3:CG33809 His3:CG33812 His3:CG33815 His3:CG33818 His3:CG33821 His3:CG33824 His3:CG33827 His3:CG33830 His3:CG33833 His3:CG33836 His3:CG33839 His3:CG33842 His3:CG33845 His3:CG33848 His3:CG33851 His3:CG33854 His3:CG33857 His3:CG33860 His3:CG33863 His3:CG33866

GO term: nucleosome binding
Binding to a nucleosome, a complex comprised of DNA wound around a multisubunit core and associated proteins, which forms the primary packing unit of DNA into higher order structures.
Identifier: GO:0031491
Parent terms: is a chromatin binding; is a protein-containing complex binding
Child terms with annotated genes: nucleosomal DNA binding (47)
